decreased chemically-elicited antinociception
Mus musculus (genes given as human orthologs), Harmonizome dataset MPO Gene-Phenotype Associations

less than the normal analgesic effect of chemical substances (Mammalian Phenotype Ontology, MP_0001982)

Link: http://www.informatics.jax.org/searches/Phat.cgi?id=MP:0001982
Set type: phenotype
Association: gene-phenotype associations from phenotyping studies of knockout mice
Measurement: association by various assays depending on phenotype

Genes (19):
- OPRK1 (opioid receptor kappa 1)
- IL6 (interleukin 6)
- CHRM2 (cholinergic receptor muscarinic 2)
- NTSR1 (neurotensin receptor 1)
- OPRM1 (opioid receptor mu 1)
- BDKRB1 (bradykinin receptor B1)
- CHRNA4 (cholinergic receptor nicotinic alpha 4 subunit)
- CACNA1B (calcium voltage-gated channel subunit alpha1 B)
- GRIN2A (glutamate ionotropic receptor NMDA type subunit 2A)
- GNAZ (G protein subunit alpha z)
- CNR1 (cannabinoid receptor 1)
- ABCC3 (ATP binding cassette subfamily C member 3)
- MGLL (monoglyceride lipase)
- OPRL1 (opioid related nociceptin receptor 1)
- KCNA1 (potassium voltage-gated channel subfamily A member 1)
- TAMALIN (trafficking regulator and scaffold protein tamalin)
- PDYN (prodynorphin)
- CAMK4 (calcium/calmodulin dependent protein kinase IV)
- CHRNB2 (cholinergic receptor nicotinic beta 2 subunit)
